Compound: PKC-theta inhibitor 1
Species: Homo sapiens
Database: Probes & Drugs

Targets (4):
- PRKCB (protein kinase C beta): biochemical pActivity 5.77
- PRKCD (protein kinase C delta): biochemical pActivity 6.41
- PRKCQ (protein kinase C theta): biochemical pActivity 8.22
- PRKCA (protein kinase C alpha): biochemical pActivity 5.99
